# MDA-MB-415

Organism: Homo sapiens
Source: Harmonizome dataset Klijn et al., Nat. Biotechnol., 2015 Cell Line Gene Expression Profiles
Set type: cell line
Association: gene-cell line associations by differential expression of gene across cell lines
Measurement: gene expression by RNA-seq

disease: adenocarcinoma (mammary gland primary) (Cell Line Ontology, CLO_0007637)

High expression (1297):
SH3BGRL, ROM1, CHAD, MRPL21, CD14, GSTM1, MIR3936HG, SLC22A5, ARL6IP5, HSCB, RARS2, VAMP7, KCNE2, MGC15705, FADD, TPD52L1, SLC22A4, GM2A, FAH, ECHS1, HSD17B4, CAPZB, SEC23IP, ADGRV1, PLBD1,
TSPAN15, MIR4680, SUOX, TMED9, PRDX3, ACOT1, PDE8B, SLC61A1, NBDY, PITX1, ATP6V1B1, ME1, TMEM62, ERGIC1, DHRS1, ENPP1, GLRX2, KIF16B, BBIP1, PDCD4, ARF4, UQCR10, UPRT, CPT1A, LYSMD3,
FAM204A, CBR3-AS1, PDIA3, PDZD11, PGCKA1, MPP7, SLC29A3, ATG4A, PPT1, HFE, TSPAN1, ZMAT2, ADD3, SLC35A2, NDFIP1, ORC3, ETFDH, CETN2, WNT4, KDM2A, EPB41L4A, HARS2, SUSD2, CACUL1, BSCL2,
TMEM167A, CRELD2, GLTP, GOLM1, GSTM3, GSTO2, ORMDL2, VMO1, ARFIP2, MAGED1, ADIRF, BLVRB, SRA1, SYT12, ARFIP1, ZNF587B, YIPF1, MACO1, PADI2, NQO1, CTTN, ISOC2, PRRC1, ADIRF-AS1, SLC35A4,
TXN2, PPP1R11, CDC73, PDIA3P1, SEC62, CYB5R2, CASP7, TP53INP2, SGMS1, CLTB, CA12, TMED7, INE2, NDUFA2, KBTBD4, PLCD1, ELAPOR1, TMEM9B, IGHMBP2, CBR3, CHMP2A, SPARC, DSTN, MFAP3L, CST3,
MIR4761, PLCH1, P2RX4, AP2S1, GSTM2, ACOT2, PSMD13, KGD4, MVK, TMEM116, OVGP1, CACNB3, P4HA2, ZNF813, CCNDBP1, SMIM11, SLC44A4, PDCD4-AS1, ANO1, ARL1, H4C8, CTSD, CD164, SAR1B, YIPF3,
C11orf24, BAG3, HCG25, RAET1G, PCMT1, GALNT6, ATP6AP2, UQCRC2, ANO7, TESMIN, MIR1282, EGLN3, SLC39A7, MAGED2, ZNF223, GTF3C6, GLRX, FXYD3, HSPA2, CSRP1, POLD4, NDUFA1, SMUG1, ACOT13, DERL2,
NAPA-AS1, ELOVL5, MIR4647, SMDT1, C6orf62, MRPS10, MISO1, RCAN3, TGFB3, MOAP1, LRP11, ASB8, ASCC2, TPCN2, PPP2CA, SDCBP2, TMEM14A, PSMD14, OAT, PPP2R2D, CA5B, MAGIX, MUC1, VMA22, TAF9B,
GHITM, CLN5, RAB5B, TDP2, ARL9, GINM1, CAST, TENT5B, SLC30A5, SLC45A3, RASIP1, NANS, MOCS2, SSH3, ALG12, MMAA, NAA20, COG7, DHX32, TMED3, CCDC125, H2BC5, ACADSB, AKR1A1, CMBL,
TPRG1L, HIGD1A, PMM2, HEBP2, TM9SF1, LOC100130987, CCDC152, EGF, NAA60, TRAF3IP2, ABCD3, UFD1, GCA, DCLRE1A, UQCRQ, KCTD1, TNFSF10, ZNF552, PDSS2, MAST4, TMEM144, RNF144B, ARF3, ZNG1A, TMEM59,
LMBRD1, EAPP, TTC1, DENND10P1, SERF2, COMT, NDUFAF1, SEC14L2, MRPL47, TRIM3, COBLL1, SMPDL3A, MED31, ASB13, LDAF1, NMB, SLC39A11, KIAA0319, ADD3-AS1, SELENOP, ZNF487, ZNRF1, MAP3K15, MIR1825, LMOD1,
SLC15A3, HSD17B10, DTWD2, ANXA7, RAP1GAP, SMIM22, TXNDC17, REEP5, RNF5, COX7B, ATP6V0E1, PPA2, GNAT2, SERTAD3, SERINC1, ERG28, SIL1, SMAP1, CDC42, PDK3, SAYSD1, GORASP2, NAPA, ZFAND3, FAM174A,
MRPS18A, TMEM106A, RABIF, TMEM86A, PHAF1, TCEAL1, BBOF1, CACNA1I, RO60, FAM174B, PEX7, SNRNP35, AKR7A3, SPATA9, XBP1, SPRYD4, PSMA1, LOC100294033, ZMAT5, DGCR6, TCEAL3, PLAAT4, RETREG3, SPAG17, MRPS11,
IFT20, MAPK3, POC1B, WDR26, H2BC4, PHEX, SKP1, TOM1, GCAT, NUCB1, HYKK, BLVRA, TSLIG3B, NDUFA12, WNK4, GSTM4, GPKOW, LNX1, LOC100506985, SDHAF2, MIA3, OS9, NSF, NDUFAF6, CRNKL1,
B3GNT9, PROM2, CCDC87, DDR1, ACE, ARHGAP26, PATZ1, PKIB, NUCB2, TMEM164, NSDHL, IDI1, DYNLT3, ALDH3B2, ARFGEF3, KLC4, DENND10, CCND1, UBR2, MREG, MIR4750, PRODH, TRAPPC13, IFT27, RNF39,
EFCAB14-AS1, GLB1L, EMC4, MTG1, H2BC12, GPD1, LTO1, SLC67A1, ASCC1, TMED2, TMEM165, MMEL1, SLC2A12, TUBGCP2, IL13RA1, PINK1, REPS2, CFB, DBI, CCDC148, NIM1K, PPP1R7, BMAL1, SHOC2, PRORP,
H2BC6, MRPL22, BCCIP, ERMP1, CYB5A, RAB41, LINC01278, DNASE1L1, ABCC11, MAIP1, RMND5B, C2orf76, RELL1, PACSIN2, CAMK2N1, MATN2, PELO, ATP5F1C, SCAMP1, GABARAP, ELL2, PPIL1, CFAP58, AKR7A2, PTAFR,
SLC35D4, TBC1D17, ROGDI, NDUFB1, CKAP4, GPX3, BLTP3B, TRIM26, PDXDC1, WFS1, CYB5R1, ARPC3, CORO1B, C4A, PIK3IP1, COPG1, M1AP, COPRS, EPS8L1, SETD9, MEA1, SIDT1, NDUFA10, ST20-MTHFS, CCDC167,
CSNK1A1, ATP6AP1, TSPAN13, CHCHD1, TSPAN33, SLC67A1-AS, VEZT, TBC1D22B, ALG1, CLU, PPFIBP2, FBXL17, RAB1A, C4B, LOC100287290, RAB17, RNASE4, MTHFS, NDUFA6, METRN, CATSPERH, COPS9, MIR3198-2, GDE1, RAB18,
TIMM23, CNFN, PGD, ACAA1, C16orf46, SLC38A6, SULT1A2, MSRB1, UBFD1, GLUL, SNX3, RAET1E-AS1, SUMO1P3, AKR7L, KIAA1671, TCTN2, UMAD1, TMEM254, SELENOO, KIFBP, TSC2, COA3, RNF185, MAP3K13, RBBP9,
SERF2-C15ORF63, TCEA3, C4B_2, EMID1, PARL, ASRGL1, ADCY4, MSMO1, SLC9A1, PRDX1, BCAT2, HDDC2, UBE2B, HM13, KAZALD1, EARS2, EFCAB14, B3GALT4, CYB5D1, TNFRSF10A-DT, TMC4, NQO2, SCNN1A, MTRR, RABL3,
TTC39A, SLC25A1, CIMAP2, NDUFB5, FAM241B, TMED10, SYNJ2BP-COX16, UNC5CL, MICOS10, RBX1, TRMT2B, CCDC6, PRKAG1, VPS52, APOL3, VSIG10L, ZNG1E, ARB2A, AP3B1, BET1L, GPR160, CFAP221, NDUFS4, FAHD2CP, SYAP1,
CA5BP1, UCHL5, BCKDHA, GBP2, HPX, MPHOSPH6, IDI2-AS1, SDF2L1, GALNT3, S100A14, RALB, GNPNAT1, YIPF5, IKZF5, B3GAT2, FTO-IT1, S100A5, SGSM3, COPB2, MT-TP, LCMT1, COX16, ZCRB1, PRR15L, MCAT,
CAMKMT, PRRG2, GPAT2, DAZAP2, ELOB, SLC16A1, TRNP1, UBE2L3, SSBP2, CTNNBIP1, ZNF32, CCS, CD151, FLYWCH2, MAP7, IFT140, CREB3, MACROH2A1, MORC4, GIN1, PLAA, NIPAL3, TCEAL8, LRRC37BP1, TXNDC15,
PIGT, DEGS1, ATP2C2, SMIM14, NRAV, NDUFAB1, PHF11, LOC100506354, ARHGEF3, PSMB5, MMRN2, HDAC8, RNF11, COMMD10, LDLRAD1, STARD10, TMBIM6, STXBP5, PAIP2, SNAP29, ESPN, MIR9-3HG, HINT1, NENF, CCNC,
NDUFB6, SLC10A7, PAFAH2, PDHX, ETFRF1, RAB1B, H2AC6, NVL, ANO10, PEF1, MRPS15, PPP2R5A, ANG, TYW1B, ZNF222, TIMM10B, DNAJC15, CCDC163, ATP5PB, FUCA2, RSPH9, EEF1AKMT2, COPZ1, BNIPL, NDUFA5,
PPP1R10, LOC100652758, PSMC2, COQ6, RPS19BP1, ALDH6A1, CREB3L4, SPATS2, BSDC1, DEPTOR, TMEM50A, AIFM2, PC, ETNK2, TMBIM4, DIABLO, AXDND1, FBXO8, ANAPC13, GRAMD2B, CATSPER2P1, LOC645513, BCL2L13, RNF5P1, ISCU,
SSPN, CYB561, MAN2B2, APOL2, ATG101, CCDC22, CAB39L, ZNF761, ATP5F1E, PSME1, SEC22B, ERCC8, RNF14, DGAT2, TAF1A-AS1, APOO, CREB3L1, ZMPSTE24, HSPA1A, FPGT, SYNGR1, COX6B1, GLRX3, SLC33A1, COPZ2,
RABAC1, COX14, H2BC17, CAPNS1, HNRNPH2, PPCS, PSMB6, ID3, RAP2C, NDUFB10, WWOX, UBQLN2, TPMT, CFAP210, SRP14, C2orf81, NOMO1, TBCA, TAPBP, NEDD8, TMEM63B, CD46, MISFA, MORF4L2, CROT,
MYORG, DBP, GOLPH3, MCCC1, NEBL, SLC18A2, ABRAXAS2, EFNA5, TRERF1, NHERF1, MIR4742, SULT1A1, RABEP1, GDPGP1, MTCH1, MRPL2, MCUR1, SQOR, COL2A1, MMAB, UBA6-DT, SLC39A9, ZNF467, ZBED5-AS1, SLC35F6,
IFIH1, CCDC32, CLN3, TRPS1, LOC646021, TRAPPC3, RAB26, ACSL3, EDARADD, PKD1L1, TSFM, MUL1, TNFSF12-TNFSF13, SYT15, NAGA, NDRG3, PLAAT3, SEC22A, VPS29, MAPK9, TEX9, AP3S2, UBC, H2BC11, ABLIM1,
SHISA4, ATPAF1, GALNT7, PLPP1, VTI1A, CASP9, TSC22D3, PIR, FABP6, PDE4B, MTRES1, H3C10, LGALS8, COX7C, GALNT10, IRX5, DCAF11, LMAN2, NKX3-1, MYO18A, TRIB3, LOC100128164, PGM3, S100A6, GFUS,
PIR-FIGF, ATAD3C, TNFSF13, CDH26, DLEC1, SNAP23, RHCE, RNF10, CDCP2, ANK3, FIBP, H1-2, OAS2, CDS1, CD101, DYNLL1, HPD, ULBP3, ATPSCKMT, FKBP1A-SDCBP2, HHIPL2, HK1, APOBEC3D, TMEM50B, DAD1,
TRIM23, MICOS10-NBL1, SACK1E, FRS2, VCP, PCBD1, TACC2, NUDT3, CHMP4A, NME3, NABP2, GCNT2, VIPR1, MRPS27, DHRS4L2, ABAT, VPS25, PGGT1B, SRP54, RAB31, CCDC117, CTSA, IMMP1L, ZMYND11, PAOX,
TMEM87A, TTC9, RHBDD3, EMP2, HBP1, CSNK1G3, SERP1, RNF103, EPN3, IL6ST, DBT, APMAP, HTATIP2, PEX3, STX5, LOC100507564, HEATR4, SLC46A3, POLR2C, SLC11A2, FKBPL, TMEM167B, SYS1, PSMD10, PRR13,
IFITM10, TMC7, SYT7, LYPD3, SSR1, LDLRAP1, COPB1, RAB20, MSRB2, BLCAP, DNAJC17, HMGN5, CREG1, TNKS2-DT, RCAN1, GLUD2, SCARB1, BAHD1, FASTKD5, IGFBP4, TMEM127, MECR, DECR2, CRABP2, PNRC1,
TRAPPC1, MBTPS1, ATG5, TCP11L2, SRP19, TNFRSF18, CRNDE, ITPKC, TP53TG1, SRPRB, PICK1, TAF9, AHCYL1, HOXC6, ARFGAP3, SLC25A43, SYDE2, KRT10-AS1, ACO2, SGPL1, GNPTG, HEXA, CAPN5, MRPS18B, ATP6V0E2,
MPIG6B, CBY1, STIM1, POP4, PSCA, SPPL2A, SLC31A2, ZNF322, MOB3C, MCEE, STAT4, DNAAF8, MMUT, RPL36A-HNRNPH2, SPHAR, STARD4, PLA2G12A, TNPO1, ALOXE3, PPFIA1, PLCD4, PTP4A2, LAMP1, PTPRU, PSENEN,
EEF2KMT, NEDD8-MDP1, CTBP2, SMIM15, ECD, PSME2, C2orf72, GLRX5, PRRG4, DLG3, SERPINF2, PREP, TP53TG5, TACR2, NBL1, FUNDC2, RBBP7, ANXA9, RUNDC1, MAGT1, PPP1R3D, H2BC8, MYO6, NDUFB3, NDUFA3,
NHLRC2, SLC2A1-DT, ALG6, SDHD, LSM2, SH3BGR, SLX1A-SULT1A3, TBPL1, SULT1A3, UBE2A, H2AC13, S100A13, PSMB3, ZNF774, NOL3, SRD5A1, ZNF805, RTN4IP1, PSMC4, TMCC1, BCKDHB, DDOST, CDK2AP1, TST, PSMD5,
ERAP1, CNPY3, PBX1, ENTPD3, HSD17B6, CRAT, MT1X, YIPF6, SEZ6L2, ASAP3, HERC6, UROS, DDT, TMEM183BP, PPP1R36, JKAMP, TALDO1, ALG14, UBL3, MRPL40, FBXO6, MANSC1, RGS10, TMEM8B, WHR1,
LOC100653137, ARPIN-AP3S2, POC1B-GALNT4, VAMP8, PBLD, FAM151B, PRXL2A, IL17RB, RNF139, MICU1, SPTY2D1, HID1, PCBD2, ORAI3, GALNT4, RNF167, EOLA1, ADHFE1, CABP7, ABCB9, DNAL4, SLC4A8, LOC100506476, PRR4, GGPS1,
ARMC2, FOXP3, CDH23, NDUFS3, SYVN1, FOXO6, YIPF2, STS, HARBI1, MIR4720, NUDT12, PRR5-ARHGAP8, RARA, LOC100130331, GMPPA, COQ8B, LIPE, SNX2, LY6E, TMLHE, ARHGDIB, DDTL, MIR4667, MINDY3, DHDDS,
SNX24, H2AC7, MORC2-AS1, DRG1, MIR2277, AMFR, ST6GALNAC2, ZNG1B, CEP70, TMEM41B, NDUFB4, BTD, CSF1R, SELENOK, FAM114A2, HMGCL, ELL3, AP2M1, COX5B, PIK3R3, MACIR, MESD, TRUB1, DTD2, C17orf107,
SPTSSA, NUS1, LMCD1, ATOX1, NPTN, ADIPOR1, STPG4, SCP2, MEGF9, ZBTB9, AIG1, C2orf15, LOC100507501, PLEKHF1, MUC6, KLHL2, KIAA1217, MANBAL, PWWP2B, TMEM168, FBXO28, CALR, PSMC6, SLMO2-ATP5E, H2BC15,
SPINT1, PRSS23, DQX1, COX7A2, GLB1, DNAJB9, FTO, SPIN2A, SKP1P2, S100A16, SDF2, CHN2, DNALI1, PDE5A, PIGU, GUSBP15, ZNF613, PSMA5, NAXD, ST3GAL5, GSDMD, NHLRC3, PPP1R37, LOC644762, SLC25A51,
ANAPC16, RILPL2, RAB4A, SPINT2, TBC1D22A, CD63, OSGIN1, APOL1, ZNF185, DCAF4L1, TBC1D15, ZXDB, PYM1, NXT2, SCFD1, ZFAND6, DNAH7, GEMIN8, LLPH, SKIC8, ANKEF1, FADS2, FUCA1, DNAJC12, TP53RK,
STK16, HSPA1L, CHADL, SNRNP25, KDELR3, SYNGR2, SATL1, CAPN11, H2AC17, ABCB8, HLA-DMA, ZNF213, MRPL13, GATA3, CADPS2, TBC1D8B, PIP4K2C, ACSF2, PDE4D, OTUB1, SLC6A9, CNPY4, ID1, DLG5-AS1, TXNDC11,
COXFA4, NEU1, ANXA6, LITATS1, UFC1, RNPEP, IVD, DISP1, BTG1, CNOT4, EXD2, KCNK6, SLC48A1, DHRS2, SLX1A, CD24, BNIP1, BPGM, PARP9, LGALSL, OLMALINC, SNRPC, COQ3, UFL1, GCLC,
MAPKAPK2, ERGIC2, FLVCR2, SREK1IP1, PALD1, SYCP2, ZNF468, PSMD9, LIPA, SELENBP1, FAM114A1, TCAF2, OVCA2, MINDY1, SLC36A1, COMMD9, OSER1, MOB2, COMMD1, MPDU1, CPED1, RAB11A, NSMCE4A, MAGI3, DENND2D,
FBXL5, PCDH1, SAMM50, HIGD2A, CNTD1, FKBP2, LOC145837, PSMA4, TAF12, ERP44, SDHB, BHLHE41, CISH, MT-TK, TBCC, LIPH, POLR1C, ARHGEF37, LOC100506639, CALM2, RILP, PATL2, SDHC, TMEM109, ANKRD13D,
PSMB2, EHHADH-AS1, HSPA1B, ENSA, ULBP2, CRELD1, LOC100506730, AKAP7, LRRC46, BCAS4, EIF3I, RPLP0P2, H3C4, ATOSB, RPN1, ASTN2, PLCXD2, ATP5PD, MTRNR2L1, ZFPL1, MLLT3, TMTC3

Low expression (315):
AQP11, SNORD65, SNORD14C, NR6A1, TNPO2, KDM2B, PRPF3, INTS2, ATP6V1E2, MTR, DHX30, CEP95, RNF123, PCOLCE-AS1, MIR4271, KIF9-AS1, SPA17, TSSK6, INPP5E, FOXD2, SNORD81, RNF2, TBC1D5, LOC100507306, LIPT2,
SNORA16A, CEP83-DT, TMEM94, RBM5, SETD2, TLCD3A, FLJ41757, CAD, ZNF445, FBXO24, PABPC1, TIA1, ATP2C1, IMPDH2, KDM3A, FOXD2-AS1, DOT1L, SNAPC4, JRKL, LOC100507053, FBXO10, USP19, POLR1A, NFIL3, LOC100270804,
QRICH1, RAD54L2, WDR82, TCF3, NAB1, GKAP1, TPR, PAN3-AS1, RBM12B, BRPF1, USP36, CCDC82, KCNIP2, SNORA8, BTAF1, CEP164, SMCHD1, RPIA, KCNIP2-AS1, TRRAP, LOC100505951, RBAK-RBAKDN, RBM5-AS1, PHKG1, KLHL23,
RRP1B, PIF1, KLHL18, SEMA6C, CBL, RPL19P12, SNORD36B, SNORD88B, SURF6, RBM6, PDCD11, CCDC93, HNRNPH1, BANP, YEATS2, ARL13B, RBM15B, WDR5, MIR4292, SNORD35A, SNORD54, SLC35B4, ATXN7, SNORA61, LOC100128416,
SNORA65, SEMA3F-AS1, STRADB, KHDC4, GGA3, ZFYVE27, MSL1, AMT, SNORA48, NUP188, SNORD27, INPPL1, NOC3L, ZNF236, SNORD18C, ILF3, PRRC2C, MIR877, SMC6, CHRNB2, DCAF1, ZNF852, SNORA24, LMNB2, SPATA1,
TIMM23B, MIR1226, TSC1, PRKDC, CAMSAP1, SNORD15B, CCDC77, RRAS2, SACS, SUGP2, SLC25A25, LUC7L, CSPG5, SNHG16, RRP9, MIR1281, PRPS2, CDC25A, USP13, HOMER1, GNL3, SNORA5A, CGGBP1, PAXBP1, QSOX2,
SNORD74, NICOL1, PRDM15, GTPBP3, CEP170, TFAP2E, WDR27, ARIH2, ZNF699, NCKIPSD, GAS5, ENTR1, DENND4B, BLMH, CEP192, ACAP1, SEPTIN11, PPP4R2, SNORD104, PMS2P3, FAM76B, CHERP, AKAP8, SNORD24, INPP5B,
EIF4A2, LONP1, LOC100129917, TUT4, SCAP, SSR4P1, FMNL2, AKAP8L, DGKD, URB1, REXO1, SIAE, CBARP, KIF18B, CCNJ, MED22, NIN, SH2B2, ADA, ARL6IP6, IP6K2, PHOSPHO2-KLHL23, NDUFAF3, IFRD2, LOC100506124,
CSPP1, KIF15, NCR3LG1, LPIN2, SNORD19B, NBPF11, TRAF2, SMARCC1, BOD1L1, KDM5A, NXF1, LOC389765, OCLM, FNBP4, CACTIN, PRPF38B, ANAPC1, SNORD76, HEMK1, SDHAP1, RIF1, KHSRP, DNMT1, SNHG12, SNORD56,
ZNF276, ADCY3, EIF3G, NOM1, GIGYF1, GOLGA8B, AOC3, LOC344967, CCNL1, LOC728715, KMT2A, ASB6, PWP2, SNORD36C, LOC100506804, INTS1, TMEM245, BRD4, GPATCH8, ARRDC1-AS1, RELT, NEIL1, ERCC6L2-AS1, KLC1, WSB1,
SIMC1, PRKD3, RSF1, MIR4442, WDR43, MOB1B, MST1, NUDCD1, SLC25A32, SNORA40, RUVBL1, DPH7, ATXN2L, SATB2, ATG4C, WDR6, PRXL2C, CYP2D7, ANKRD36, UCKL1-AS1, ZMYM3, FBXW4P1, CCDC88A, NR2C2, PMS1,
SNORA17B, LOC100652897, RAD52, ZNF124, KIDINS220, SMG7-AS1, SNORD79, PRP4K, PPM1G, MAU2, KMT2B, GEN1, ANKH, MTA1, CHRNA5, SNORA70, UBR5, HNRNPA1, POLG, LIX1L, CHAF1A, ANKRD36C, DHFR2, LOC202181, FAM161A,
ANKAR, SNORD110, ZDHHC18, ERN1, RAD23A, NCAPD2, PKIG, PTPN23, CHRNA3, DGKH, KIAA1586, MAP4, SNORD99, MIR1248, PCNT
